Organism: Homo sapiens
Source: TFLink, small- and large-scale evidence (part 1 of 4)

Targets (13475):
A2M, AAAS, AACS, AADAT, AAGAB, AAK1, AAMDC, AAMP, AANAT, AAR2, AARS1, AARS2, AARSD1, AASDH, AASS, AATF, ABAT, ABCA1, ABCA12, ABCA2, ABCA3, ABCA4, ABCA5, ABCA6, ABCA7,
ABCB1, ABCB10, ABCB6, ABCB7, ABCB8, ABCB9, ABCC1, ABCC10, ABCC12, ABCC3, ABCC4, ABCC5, ABCD1, ABCD2, ABCD3, ABCD4, ABCE1, ABCF1, ABCF2, ABCF3, ABCG1, ABCG2, ABCG4, ABHD1, ABHD10,
ABHD11, ABHD12, ABHD13, ABHD14A, ABHD14A-ACY1, ABHD14B, ABHD15, ABHD16A, ABHD17A, ABHD17B, ABHD18, ABHD2, ABHD3, ABHD4, ABHD5, ABHD6, ABHD8, ABI1, ABI2, ABI3, ABI3BP, ABITRAM, ABL1, ABL2, ABLIM1,
ABLIM2, ABLIM3, ABR, ABRACL, ABRAXAS1, ABRAXAS2, ABT1, ABTB1, ABTB2, ABTB3, ACAA1, ACAA2, ACACA, ACACB, ACAD10, ACAD11, ACAD8, ACAD9, ACADM, ACADS, ACADSB, ACADVL, ACAP1, ACAP2, ACAP3,
ACAT1, ACAT2, ACBD3, ACBD4, ACBD5, ACBD6, ACBD7, ACCS, ACD, ACE, ACER2, ACER3, ACHE, ACIN1, ACKR2, ACKR3, ACKR4, ACLY, ACO1, ACO2, ACOT11, ACOT13, ACOT7, ACOT8, ACOX1,
ACOX3, ACOXL, ACP1, ACP2, ACP3, ACP5, ACP6, ACRBP, ACSBG1, ACSBG2, ACSF2, ACSF3, ACSL1, ACSL3, ACSL4, ACSL5, ACSL6, ACSM3, ACSS1, ACSS2, ACTA2, ACTB, ACTG1, ACTL6A, ACTMAP,
ACTN1, ACTN3, ACTN4, ACTR10, ACTR1A, ACTR1B, ACTR2, ACTR3, ACTR3B, ACTR3C, ACTR5, ACTR6, ACTR8, ACTRT3, ACVR1, ACVR1B, ACVR1C, ACVR2A, ACVR2B, ACY1, ACY3, ACYP1, ACYP2, ADA, ADA2,
ADAM10, ADAM11, ADAM15, ADAM17, ADAM18, ADAM22, ADAM23, ADAM28, ADAM29, ADAM8, ADAM9, ADAMTS1, ADAMTS10, ADAMTS13, ADAMTS14, ADAMTS15, ADAMTS17, ADAMTS18, ADAMTS3, ADAMTS6, ADAMTS7, ADAMTSL2, ADAMTSL4, ADAMTSL5, ADAP1,
ADAP2, ADAR, ADARB1, ADARB2, ADAT1, ADAT2, ADAT3, ADCK1, ADCK2, ADCK5, ADCY1, ADCY3, ADCY5, ADCY6, ADCY7, ADCY9, ADD1, ADD2, ADD3, ADGB, ADGRA2, ADGRA3, ADGRB1, ADGRB2, ADGRB3,
ADGRD1, ADGRE3, ADGRE5, ADGRF3, ADGRG1, ADGRG7, ADGRL1, ADGRL2, ADGRV1, ADH5, ADH6, ADHFE1, ADI1, ADIPOR1, ADIRF, ADISSP, ADK, ADM, ADM2, ADNP, ADO, ADORA1, ADORA2A, ADORA3, ADPGK,
ADPRH, ADPRHL1, ADPRM, ADPRS, ADRA1A, ADRA1B, ADRA1D, ADRA2A, ADRA2B, ADRB1, ADRM1, ADSL, ADSS1, ADSS2, ADTRP, AEBP2, AEN, AFAP1, AFDN, AFF1, AFF3, AFF4, AFG1L, AFG2A, AFG2B,
AFG3L2, AFMID, AFTPH, AGA, AGAP1, AGAP2, AGAP3, AGBL2, AGBL3, AGBL5, AGFG1, AGFG2, AGGF1, AGK, AGL, AGMAT, AGO1, AGO2, AGO3, AGO4, AGPAT1, AGPAT2, AGPAT3, AGPAT4, AGPAT5,
AGPS, AGRN, AGTPBP1, AGTRAP, AHCTF1, AHCY, AHCYL1, AHCYL2, AHDC1, AHI1, AHNAK, AHRR, AHSA1, AHSA2P, AICDA, AIDA, AIF1, AIFM1, AIFM2, AIG1, AIM2, AIMP1, AIMP2, AIP, AIPL1,
AIRIM, AJAP1, AJM1, AJUBA, AK2, AK4, AK6, AK7, AK9, AKAP1, AKAP10, AKAP11, AKAP13, AKAP17A, AKAP19, AKAP3, AKAP5, AKAP6, AKAP7, AKAP8, AKAP8L, AKAP9, AKIP1, AKIRIN1, AKIRIN2,
AKNA, AKR1A1, AKR1B1, AKR1B15, AKR1C3, AKR1D1, AKR7A2, AKT1, AKT1S1, AKT2, AKT3, AKTIP, ALAD, ALAS1, ALB, ALCAM, ALDH16A1, ALDH18A1, ALDH1A1, ALDH1A2, ALDH1B1, ALDH1L1, ALDH1L2, ALDH3A1, ALDH3A2,
ALDH3B1, ALDH4A1, ALDH5A1, ALDH6A1, ALDH7A1, ALDH9A1, ALDOA, ALDOC, ALG1, ALG10, ALG10B, ALG11, ALG12, ALG13, ALG14, ALG1L2, ALG2, ALG3, ALG5, ALG6, ALG8, ALG9, ALK, ALKAL2, ALKBH1,
ALKBH2, ALKBH3, ALKBH4, ALKBH5, ALKBH6, ALKBH7, ALKBH8, ALLC, ALMS1, ALOX12B, ALOX5, ALOX5AP, ALOXE3, ALPK1, ALPL, ALS2, ALS2CL, ALYREF, AMACR, AMBP, AMBRA1, AMD1, AMDHD1, AMDHD2, AMER1,
AMER3, AMFR, AMHR2, AMIGO2, AMMECR1L, AMN1, AMOT, AMOTL1, AMOTL2, AMPD1, AMPD2, AMPD3, AMPH, AMZ2, ANAPC1, ANAPC10, ANAPC11, ANAPC13, ANAPC15, ANAPC16, ANAPC2, ANAPC4, ANAPC5, ANAPC7, ANG,
ANGEL1, ANGEL2, ANGPT1, ANGPTL4, ANGPTL6, ANK1, ANK2, ANK3, ANKAR, ANKDD1A, ANKFY1, ANKH, ANKHD1, ANKHD1-EIF4EBP3, ANKIB1, ANKLE2, ANKMY1, ANKMY2, ANKRA2, ANKRD10, ANKRD11, ANKRD12, ANKRD13A, ANKRD13B, ANKRD13C,
ANKRD13C-DT, ANKRD13D, ANKRD16, ANKRD17, ANKRD18A, ANKRD18B, ANKRD2, ANKRD20A4P, ANKRD20A8P, ANKRD22, ANKRD23, ANKRD24, ANKRD26, ANKRD27, ANKRD28, ANKRD31, ANKRD33, ANKRD33B, ANKRD34A, ANKRD35, ANKRD36, ANKRD36B, ANKRD37, ANKRD39, ANKRD40,
ANKRD42, ANKRD44, ANKRD46, ANKRD49, ANKRD50, ANKRD52, ANKRD53, ANKRD54, ANKRD6, ANKRD62, ANKRD63, ANKRD7, ANKRD9, ANKS1A, ANKS1B, ANKS3, ANKS6, ANKUB1, ANKZF1, ANLN, ANO10, ANO3, ANO5, ANO6, ANO7,
ANO8, ANP32A, ANP32B, ANP32E, ANTKMT, ANTXR1, ANTXR2, ANTXRL, ANXA1, ANXA11, ANXA2, ANXA2R, ANXA3, ANXA4, ANXA5, ANXA6, ANXA7, AOAH, AOC1, AOC2, AOC3, AOPEP, AOX1, AP1AR, AP1B1,
AP1G1, AP1G2, AP1M1, AP1S1, AP1S2, AP1S3, AP2A1, AP2A2, AP2B1, AP2M1, AP2S1, AP3B1, AP3B2, AP3D1, AP3M1, AP3M2, AP3S1, AP3S2, AP4B1, AP4E1, AP4M1, AP4S1, AP5B1, AP5M1, AP5S1,
AP5Z1, APAF1, APBA1, APBA3, APBB1, APBB1IP, APBB2, APBB3, APC, APC2, APEH, APELA, APEX1, APEX2, APH1A, API5, APIP, APLF, APLN, APLP2, APMAP, APOA2, APOB, APOBEC3B, APOBEC3C,
APOBEC3D, APOBEC3F, APOBEC3G, APOBEC3H, APOBEC4, APOBR, APOC2, APOE, APOL1, APOL2, APOL3, APOL6, APOLD1, APOM, APOO, APOOL, APP, APPBP2, APPL1, APPL2, APRT, APTX, AQP11, AQP3, AQP6,
AQP7, AQR, AR, ARAF, ARAP1, ARAP2, ARAP3, ARB2A, ARCN1, AREG, AREL1, ARF1, ARF3, ARF4, ARF5, ARF6, ARFGAP1, ARFGAP2, ARFGAP3, ARFGEF1, ARFGEF2, ARFGEF3, ARFIP1, ARFIP2, ARFRP1,
ARG2, ARGLU1, ARHGAP1, ARHGAP10, ARHGAP11B, ARHGAP12, ARHGAP15, ARHGAP18, ARHGAP19, ARHGAP21, ARHGAP22, ARHGAP23, ARHGAP24, ARHGAP25, ARHGAP26, ARHGAP27, ARHGAP28, ARHGAP29, ARHGAP30, ARHGAP31, ARHGAP32, ARHGAP33, ARHGAP4, ARHGAP40, ARHGAP42,
ARHGAP44, ARHGAP45, ARHGAP5, ARHGAP6, ARHGAP9, ARHGDIA, ARHGDIB, ARHGEF1, ARHGEF10, ARHGEF11, ARHGEF12, ARHGEF16, ARHGEF17, ARHGEF18, ARHGEF19, ARHGEF2, ARHGEF25, ARHGEF28, ARHGEF3, ARHGEF37, ARHGEF38, ARHGEF39, ARHGEF6, ARHGEF7, ARHGEF9,
ARID1A, ARID1B, ARID2, ARID3A, ARID3B, ARID3C, ARID4A, ARID4B, ARID5A, ARID5B, ARIH1, ARIH2, ARIH2OS, ARK2N, ARL1, ARL11, ARL13B, ARL14, ARL14EP, ARL14EPL, ARL15, ARL16, ARL2, ARL2-SNX15, ARL2BP,
ARL3, ARL4A, ARL4C, ARL4D, ARL5A, ARL5B, ARL5C, ARL6, ARL6IP1, ARL6IP4, ARL6IP5, ARL6IP6, ARL8A, ARL8B, ARLN, ARMC1, ARMC10, ARMC12, ARMC2, ARMC3, ARMC5, ARMC6, ARMC7, ARMC8, ARMC9,
ARMCX2, ARMCX3, ARMCX5, ARMCX6, ARMH1, ARMH3, ARMH4, ARNT, ARNT2, ARPC1A, ARPC1B, ARPC2, ARPC3, ARPC4, ARPC4-TTLL3, ARPC5, ARPC5L, ARPP19, ARPP21, ARRB2, ARRDC1, ARRDC2, ARRDC3, ARRDC4, ARSA,
ARSB, ARSG, ARSI, ARSK, ART3, ART4, ARTN, ARV1, ARVCF, ASAH1, ASAH2B, ASAP1, ASAP2, ASAP3, ASB1, ASB13, ASB16, ASB2, ASB3, ASB4, ASB5, ASB6, ASB7, ASB8, ASCC1,
ASCC2, ASCC3, ASCL5, ASDURF, ASF1A, ASF1B, ASGR1, ASH1L, ASH2L, ASIC1, ASL, ASMTL, ASNS, ASNSD1, ASPH, ASPHD1, ASPHD2, ASPM, ASPSCR1, ASRGL1, ASTE1, ASTL, ASTN2, ASXL1, ASXL2,
ASXL3, ATAD1, ATAD2, ATAD2B, ATAD3A, ATAD3B, ATAD5, ATAT1, ATE1, ATF1, ATF2, ATF3, ATF4, ATF5, ATF6, ATF6B, ATF7, ATF7-NPFF, ATF7IP, ATF7IP2, ATG10, ATG101, ATG12, ATG13, ATG14,
ATG16L1, ATG16L2, ATG2A, ATG2B, ATG3, ATG4A, ATG4B, ATG4C, ATG4D, ATG5, ATG7, ATG9A, ATG9B, ATIC, ATL1, ATL2, ATL3, ATM, ATMIN, ATN1, ATOH1, ATOH8, ATOSA, ATOSB, ATOX1,
ATP10B, ATP10D, ATP11A, ATP11B, ATP11C, ATP13A1, ATP13A2, ATP13A3, ATP13A4, ATP1A1, ATP1A3, ATP1B1, ATP1B3, ATP23, ATP2A1, ATP2A2, ATP2A3, ATP2B1, ATP2B4, ATP2C1, ATP5F1A, ATP5F1B, ATP5F1C, ATP5F1D, ATP5F1E,
ATP5IF1, ATP5MC1, ATP5MC2, ATP5MC3, ATP5ME, ATP5MF, ATP5MF-PTCD1, ATP5MG, ATP5MJ, ATP5MK, ATP5PB, ATP5PD, ATP5PF, ATP5PO, ATP6AP1, ATP6AP1L, ATP6AP2, ATP6V0A1, ATP6V0A2, ATP6V0B, ATP6V0C, ATP6V0D1, ATP6V0D2, ATP6V0E1, ATP6V0E2,
ATP6V1A, ATP6V1B2, ATP6V1C1, ATP6V1C2, ATP6V1D, ATP6V1E1, ATP6V1E2, ATP6V1F, ATP6V1G1, ATP6V1G2, ATP6V1G2-DDX39B, ATP6V1H, ATP7A, ATP7B, ATP8A1, ATP8B2, ATP8B3, ATP8B4, ATP9B, ATPAF1, ATPAF2, ATPSCKMT, ATR, ATRAID, ATRIP,
ATRN, ATRNL1, ATRX, ATXN1, ATXN10, ATXN1L, ATXN2, ATXN2L, ATXN3, ATXN7, ATXN7L1, ATXN7L2, ATXN7L3, ATXN7L3B, AUH, AUNIP, AUP1, AURKA, AURKAIP1, AURKB, AUTS2, AVEN, AVL9, AVPI1, AVPR1B,
AVPR2, AXDND1, AXIN1, AXIN2, AZI2, AZIN1, AZIN2, B2M, B3GALNT1, B3GALNT2, B3GALT4, B3GALT6, B3GAT3, B3GLCT, B3GNT2, B3GNT4, B3GNT5, B3GNT7, B3GNT9, B4GALNT1, B4GALNT3, B4GALT1, B4GALT2, B4GALT3, B4GALT4,
B4GALT5, B4GALT6, B4GALT7, B4GAT1, B9D1, B9D2, BAALC, BABAM1, BABAM2, BACE2, BACH1, BACH2, BAD, BAG1, BAG2, BAG3, BAG4, BAG5, BAG6, BAHCC1, BAHD1, BAIAP2, BAIAP2L1, BAIAP3, BAK1,
BAMBI, BANF1, BANK1, BANP, BAP1, BAP18, BARD1, BARHL1, BARX2, BASP1, BATF, BATF2, BATF3, BAX, BAZ1B, BAZ2A, BAZ2B, BBC3, BBIP1, BBLN, BBOF1, BBOX1, BBS1, BBS10, BBS12,
BBS2, BBS4, BBS5, BBS7, BBS9, BBX, BCAP29, BCAP31, BCAR3, BCAS2, BCAS3, BCAS4, BCAT1, BCAT2, BCCIP, BCDIN3D, BCKDHA, BCKDHB, BCKDK, BCL10, BCL11A, BCL11B, BCL2, BCL2A1, BCL2L1,
BCL2L11, BCL2L12, BCL2L13, BCL2L14, BCL2L2, BCL3, BCL6, BCL6B, BCL7A, BCL7B, BCL7C, BCL9, BCL9L, BCLAF1, BCLAF3, BCOR, BCORL1, BCR, BCS1L, BDH1, BDH2, BDNF, BDP1, BEAN1, BECN1,
BEND3, BEND4, BEND5, BEND6, BEND7, BEST1, BEST3, BET1, BET1L, BEX2, BEX4, BEX5, BFAR, BFSP1, BFSP2, BHLHA15, BHLHA9, BHLHE22, BHLHE40, BHLHE41, BHMT, BICD1, BICD2, BICDL1, BICDL2,
BICRA, BICRAL, BID, BIK, BIN1, BIN2, BIN3, BIRC2, BIRC3, BIRC5, BIRC6, BIVM, BIVM-ERCC5, BKGD, BLCAP, BLK, BLM, BLMH, BLNK, BLOC1S1, BLOC1S2, BLOC1S3, BLOC1S4, BLOC1S5, BLOC1S5-TXNDC5,
BLOC1S6, BLTP1, BLTP2, BLTP3A, BLTP3B, BLVRA, BLVRB, BLZF1, BMAL1, BMERB1, BMF, BMI1, BMP1, BMP2, BMP2K, BMP4, BMP6, BMP8A, BMP8B, BMPER, BMPR1A, BMPR1B, BMPR2, BMS1, BNC2,
BNIP1, BNIP2, BNIP3, BNIP3L, BNIP5, BNIPL, BOD1, BOD1L1, BOLA1, BOLA3, BOLL, BOP1, BORA, BORCS5, BORCS6, BORCS7, BORCS7-ASMT, BORCS8, BPGM, BPHL, BPNT1, BPNT2, BPTF, BRAF, BRAP,
BRAT1, BRCA1, BRCA2, BRCC3, BRD1, BRD10, BRD2, BRD3, BRD3OS, BRD4, BRD7, BRD8, BRD9, BRF1, BRF2, BRI3, BRI3BP, BRICD5, BRINP2, BRINP3, BRIP1, BRIX1, BRK1, BRME1, BRMS1,
BRMS1L, BROX, BRPF1, BRPF3, BRSK1, BRSK2, BRWD1, BRWD3, BSCL2, BSDC1, BSG, BSN, BSND, BSPRY, BST2, BSX, BTAF1, BTBD1, BTBD10, BTBD19, BTBD2, BTBD3, BTBD6, BTBD7, BTBD8,
BTBD9, BTC, BTD, BTF3, BTF3L4, BTG1, BTG2, BTG3, BTG4, BTK, BTLA, BTN2A1, BTN2A2, BTN3A1, BTN3A2, BTN3A3, BTNL8, BTRC, BUB1, BUB1B, BUB3, BUD13, BUD23, BUD31, BYSL,
BZW1, BZW2, C10orf143, C10orf55, C11orf24, C11orf42, C11orf52, C11orf65, C11orf68, C11orf71, C11orf91, C11orf96, C11orf97, C11orf98, C12orf42, C12orf43, C12orf56, C12orf57, C12orf60, C12orf76, C14orf119, C14orf93, C15orf40, C15orf61, C15orf62,
C16orf46, C16orf54, C16orf86, C16orf95, C17orf100, C17orf107, C17orf113, C17orf58, C17orf67, C17orf75, C18orf21, C18orf32, C18orf54, C19orf12, C19orf25, C19orf38, C19orf44, C19orf47, C19orf48P, C19orf53, C19orf73, C1D, C1GALT1, C1GALT1C1, C1orf105,
C1orf159, C1orf167, C1orf174, C1orf185, C1orf21, C1orf232, C1orf35, C1orf50, C1orf52, C1orf53, C1orf56, C1orf74, C1QBP, C1QC, C1QL1, C1QL4, C1QTNF1, C1QTNF6, C1R, C1RL, C2, C20orf203, C20orf204, C20orf96, C21orf58,
C21orf91, C22orf23, C22orf39, C22orf46P, C2CD2, C2CD2L, C2CD3, C2CD4A, C2CD5, C2orf15, C2orf42, C2orf68, C2orf69, C2orf76, C2orf81, C2orf92, C3, C3AR1, C3orf18, C3orf36, C3orf38, C3orf49, C3orf62, C3orf70, C3orf80,
C3orf86P, C4orf33, C4orf36, C4orf46, C4orf50, C4orf54, C5AR1, C5AR2, C5orf15, C5orf22, C5orf24, C5orf34, C5orf47, C5orf52, C5orf63, C6orf120, C6orf136, C6orf141, C6orf47, C6orf52, C6orf62, C6orf89, C7orf25, C7orf57, C8G,
C8orf33, C8orf44, C8orf48, C8orf58, C8orf76, C8orf88, C9, C9orf40, C9orf43, C9orf72, C9orf78, C9orf85, CA10, CA11, CA13, CA14, CA2, CA3, CA5B, CA8, CAAP1, CAB39, CAB39L, CABIN1, CABLES1,
CABLES2, CABP1, CABYR, CACHD1, CACNA1A, CACNA1C, CACNA1D, CACNA1E, CACNA1F, CACNA1G, CACNA1S, CACNA2D1, CACNA2D3, CACNA2D4, CACNB1, CACNB2, CACNB3, CACNB4, CACTIN, CACUL1, CACYBP, CAD, CADM1, CADM2, CADM4,
CADPS, CADPS2, CAGE1, CALB2, CALCB, CALCOCO1, CALCOCO2, CALCR, CALCRL, CALD1, CALHM1, CALHM2, CALHM5, CALHM6, CALM1, CALM2, CALM3, CALR, CALR3, CALU, CAMK1, CAMK1D, CAMK2B, CAMK2D, CAMK2G,
CAMK2N2, CAMK4, CAMKK1, CAMKK2, CAMKMT, CAMLG, CAMP, CAMSAP1, CAMSAP2, CAMSAP3, CAMTA1, CAMTA2, CAND1, CAND2, CANT1, CANX, CAP1, CAPG, CAPN1, CAPN10, CAPN12, CAPN14, CAPN15, CAPN2, CAPN5,
CAPN6, CAPN7, CAPNS1, CAPNS2, CAPRIN1, CAPRIN2, CAPS2, CAPZA1, CAPZA2, CAPZB, CARD11, CARD16, CARD17P, CARD19, CARD8, CARF, CARHSP1, CARINH, CARM1, CARMIL1, CARMIL2, CARMIL3, CARNMT1, CARS1, CARS2,
CASC3, CASD1, CASK, CASKIN2, CASP1, CASP10, CASP2, CASP3, CASP4, CASP6, CASP7, CASP8, CASP9, CAST, CASTOR1, CASTOR3P, CASZ1, CAT, CATIP, CATSPERD, CATSPERE, CATSPERG, CATSPERH, CAV1, CAV2,
CAVIN3, CBFA2T2, CBFA2T3, CBFB, CBL, CBLB, CBLIF, CBLL1, CBLN1, CBLN2, CBLN3, CBR1, CBR3, CBR4, CBX1, CBX2, CBX3, CBX4, CBX5, CBX6, CBX7, CBX8, CBY1, CBY2, CC2D1A,
CC2D1B, CC2D2A, CC2D2B, CCAR1, CCAR2, CCDC102A, CCDC102B, CCDC106, CCDC107, CCDC110, CCDC112, CCDC117, CCDC12, CCDC120, CCDC121, CCDC122, CCDC124, CCDC125, CCDC126, CCDC127, CCDC13, CCDC134, CCDC136, CCDC137, CCDC138,
CCDC14, CCDC140, CCDC141, CCDC142, CCDC146, CCDC148, CCDC149, CCDC15, CCDC150, CCDC157, CCDC159, CCDC163, CCDC167, CCDC169, CCDC171, CCDC174, CCDC175, CCDC177, CCDC18, CCDC180, CCDC181, CCDC184, CCDC186, CCDC187, CCDC191,
CCDC192, CCDC194, CCDC195, CCDC196, CCDC22, CCDC24, CCDC25, CCDC27, CCDC28A, CCDC28A-AS1, CCDC28B, CCDC3, CCDC30, CCDC32, CCDC34, CCDC38, CCDC39, CCDC42, CCDC43, CCDC47, CCDC50, CCDC51, CCDC57, CCDC59, CCDC6,
CCDC61, CCDC62, CCDC66, CCDC69, CCDC7, CCDC71, CCDC71L, CCDC77, CCDC78, CCDC82, CCDC83, CCDC85A, CCDC85B, CCDC85C, CCDC86, CCDC87, CCDC88A, CCDC88B, CCDC88C, CCDC9, CCDC90B, CCDC91, CCDC92, CCDC93, CCDC97,
CCDC9B, CCHCR1, CCKBR, CCL1, CCL15, CCL15-CCL14, CCL17, CCL18, CCL2, CCL22, CCL25, CCL27, CCL3, CCL3L1, CCL4, CCL4L1, CCL5, CCL8, CCM2, CCN1, CCN2, CCNA2, CCNB1, CCNB1IP1, CCNB2,
CCNB3, CCNC, CCND1, CCND2, CCND3, CCNDBP1, CCNE1, CCNE2, CCNF, CCNG1, CCNG2, CCNH, CCNI, CCNI2, CCNJ, CCNJL, CCNK, CCNL1, CCNL2, CCNO, CCNP, CCNQ, CCNT1, CCNT2, CCNY,
CCNYL1, CCP110, CCPG1, CCR1, CCR10, CCR2, CCR3, CCR5, CCR7, CCR8, CCR9, CCRL2, CCS, CCSAP, CCSER1, CCSER2, CCT2, CCT3, CCT4, CCT5, CCT6A, CCT6B, CCT7, CCT8, CCT8L2,
CCZ1, CCZ1B, CD101, CD109, CD14, CD151, CD160, CD163L1, CD164, CD19, CD1B, CD1D, CD200, CD200R1L, CD209, CD22, CD226, CD244, CD247, CD248, CD27, CD274, CD276, CD28, CD2AP,
CD2BP2, CD300A, CD300C, CD300H, CD300LB, CD300LD, CD300LG, CD320, CD34, CD36, CD37, CD38, CD4, CD40, CD44, CD46, CD47, CD48, CD52, CD53, CD55, CD58, CD59, CD6, CD63,
CD68, CD69, CD70, CD72, CD74, CD79A, CD79B, CD80, CD81, CD82, CD83, CD84, CD86, CD8A, CD93, CD99, CD99L2, CDADC1, CDAN1, CDC123, CDC14A, CDC14B, CDC16, CDC20, CDC20B,
CDC23, CDC25A, CDC25B, CDC25C, CDC26, CDC27, CDC34, CDC37, CDC37L1, CDC40, CDC42, CDC42BPA, CDC42BPB, CDC42BPG, CDC42EP2, CDC42EP3, CDC42EP4, CDC42SE1, CDC42SE2, CDC45, CDC50A, CDC5L, CDC6, CDC7, CDC73,
CDCA2, CDCA3, CDCA4, CDCA5, CDCA7, CDCA7L, CDCA8, CDH12, CDH15, CDH17, CDH23, CDH24, CDHR1, CDHR2, CDHR3, CDIN1, CDIP1, CDIPT, CDK1, CDK10, CDK11A, CDK11B, CDK12, CDK13, CDK14,
CDK16, CDK17, CDK18, CDK19, CDK2, CDK20, CDK2AP1, CDK2AP2, CDK3, CDK4, CDK5, CDK5R1, CDK5R2, CDK5RAP1, CDK5RAP2, CDK5RAP3, CDK6, CDK7, CDK8, CDK9, CDKAL1, CDKL1, CDKL2, CDKL3, CDKL4,
CDKL5, CDKN1A, CDKN1B, CDKN1C, CDKN2A, CDKN2AIP, CDKN2B, CDKN2C, CDKN2D, CDKN3, CDNF, CDON, CDPF1, CDR2, CDR2L, CDS1, CDS2, CDT1, CDV3, CDYL, CEACAM1, CEACAM19, CEACAM21, CEACAM5, CEACAM7,
CEACAM8, CEBPA, CEBPB, CEBPD, CEBPE, CEBPG, CEBPZ, CEBPZOS, CECR2, CELA2A, CELF1, CELF2, CELF3, CELF5, CELF6, CELSR2, CELSR3, CEMIP, CEMIP2, CEMP1, CENATAC, CEND1, CENPA, CENPB, CENPBD1P,
CENPC, CENPE, CENPF, CENPH, CENPI, CENPK, CENPL, CENPM, CENPN, CENPO, CENPP, CENPQ, CENPS, CENPS-CORT, CENPT, CENPU, CENPV, CENPW, CENPX, CEP104, CEP112, CEP120, CEP126, CEP128, CEP131,
CEP135, CEP152, CEP162, CEP164, CEP170, CEP170B, CEP19, CEP192, CEP20, CEP250, CEP290, CEP295, CEP350, CEP41, CEP43, CEP44, CEP55, CEP57, CEP57L1, CEP63, CEP68, CEP70, CEP72, CEP76, CEP78,
CEP83, CEP85, CEP85L, CEP89, CEP95, CEP97, CEPT1, CERCAM, CERK, CERS2, CERS5, CERS6, CERT1, CES1, CES2, CES3, CES5A, CETN2, CETN3, CFAP100, CFAP107, CFAP119, CFAP126, CFAP157, CFAP161,
CFAP184, CFAP20, CFAP206, CFAP20DC, CFAP210, CFAP221, CFAP251, CFAP263, CFAP276, CFAP298, CFAP298-TCP10L, CFAP299, CFAP300, CFAP36, CFAP410, CFAP418, CFAP43, CFAP46, CFAP47, CFAP52, CFAP53, CFAP54, CFAP57, CFAP58, CFAP61,
CFAP65, CFAP68, CFAP69, CFAP70, CFAP73, CFAP77, CFAP90, CFAP91, CFAP92, CFAP96, CFAP97, CFAP97D1, CFAP99, CFB, CFDP1, CFH, CFHR4, CFL1, CFL2, CFLAR, CFP, CGA, CGAS, CGB2, CGGBP1,
CGN, CGRRF1, CHAC1, CHAC2, CHAF1A, CHAF1B, CHAMP1, CHAT, CHCHD1, CHCHD10, CHCHD2, CHCHD3, CHCHD4, CHCHD5, CHCHD6, CHCHD7, CHCT1, CHD1, CHD1L, CHD2, CHD3, CHD4, CHD6, CHD7, CHD8,
CHD9, CHDH, CHEK1, CHEK2, CHERP, CHFR, CHI3L1, CHI3L2, CHIA, CHIC1, CHIC2, CHID1, CHIT1, CHKA, CHKB, CHKB-CPT1B, CHLSN, CHM, CHML, CHMP1A, CHMP1B, CHMP2A, CHMP2B, CHMP3, CHMP4A,
CHMP4B, CHMP4C, CHMP5, CHMP6, CHMP7, CHN1, CHN2, CHORDC1, CHP1, CHPF, CHPF2, CHPT1, CHRAC1, CHRDL1, CHRM3, CHRNA1, CHRNA5, CHRNA7, CHRNB1, CHRNB2, CHRNB4, CHRNE, CHST10, CHST11, CHST12,
CHST13, CHST14, CHST15, CHST7, CHST8, CHST9, CHSY1, CHSY3, CHTF18, CHTF8, CHTOP, CHUK, CHURC1, CHURC1-FNTB, CIAO1, CIAO2A, CIAO2B, CIAO3, CIAPIN1, CIART, CIB1, CIB2, CIB4, CIBAR1, CIC,
CIDEB, CIITA, CILK1, CILP, CIMAP1B, CIMAP1C, CIMAP3, CIMIP5, CIMIP6, CINP, CIP2A, CIPC, CIRBP, CIROZ, CIRSR, CISD1, CISD2, CISD3, CISH, CIT, CITED1, CITED2, CITED4, CIZ1, CKAP2,
CKAP2L, CKAP4, CKAP5, CKB, CKLF, CKLF-CMTM1, CKS1B, CKS2, CLASP1, CLASP2, CLASRP, CLBA1, CLCC1, CLCF1, CLCN1, CLCN2, CLCN3, CLCN5, CLCN6, CLCN7, CLDN1, CLDN10, CLDN12, CLDN14, CLDN16,
CLDN2, CLDN23, CLDN5, CLDN6, CLDN7, CLDND1, CLEC12B, CLEC16A, CLEC17A, CLEC2B, CLEC2D, CLEC4E, CLEC6A, CLEC7A, CLECL1, CLGN, CLHC1, CLIC1, CLIC2, CLIC3, CLIC4, CLIC5, CLINT1, CLIP1, CLIP2,
CLIP4, CLK1, CLK2, CLK3, CLLU1, CLN3, CLN5, CLN6, CLN8, CLNK, CLNS1A, CLOCK, CLP1, CLPB, CLPP, CLPSL1, CLPTM1, CLPTM1L, CLPX, CLSPN, CLSTN1, CLSTN2, CLSTN3, CLTA, CLTB,
CLTC, CLTCL1, CLU, CLUH, CLUL1, CLVS1, CLYBL, CMA1, CMAS, CMBL, CMC1, CMC2, CMC4, CMIP, CMKLR1, CMKLR2, CMPK1, CMPK2, CMSS1, CMTM3, CMTM4, CMTM7, CMTM8, CMTR1, CMTR2,
CNBD2, CNBP, CNDP2, CNEP1R1, CNGA1, CNGA4, CNIH1, CNIH2, CNIH3, CNIH4, CNKSR1, CNKSR3, CNN2, CNNM2, CNNM3, CNNM4, CNOT1, CNOT10, CNOT11, CNOT12, CNOT2, CNOT3, CNOT4, CNOT6, CNOT6L,
CNOT7, CNOT8, CNOT9, CNP, CNPPD1, CNPY2, CNPY3, CNPY4, CNR1, CNR2, CNST, CNTD1, CNTF, CNTFR, CNTLN, CNTN1, CNTN2, CNTN4, CNTN5, CNTNAP1, CNTNAP2, CNTRL, CNTROB, COA1, COA3,
COA4, COA5, COA6, COA7, COA8, COASY, COBLL1, COCH, COG1, COG2, COG3, COG4, COG5, COG6, COG7, COG8, COIL, COL11A1, COL13A1, COL16A1, COL17A1, COL19A1, COL1A1, COL20A1, COL22A1,
COL25A1, COL27A1, COL4A1, COL4A3, COL4A4, COL4A5, COL4A6, COL6A1, COL6A3, COL9A2, COLGALT1, COLGALT2, COLQ, COMMD1, COMMD10, COMMD2, COMMD3, COMMD3-BMI1, COMMD4, COMMD5, COMMD6, COMMD7, COMMD8, COMMD9, COMT,
COMTD1, COP1, COPA, COPB1, COPB2, COPE, COPG1, COPG2, COPRS, COPS2, COPS3, COPS4, COPS5, COPS6, COPS7A, COPS7B, COPS8, COPS9, COPZ1, COPZ2, COQ10A, COQ10B, COQ2, COQ3, COQ4,
COQ5, COQ6, COQ7, COQ8A, COQ8B, COQ9, CORIN, CORO1A, CORO1B, CORO1C, CORO2A, CORO2B, CORO6, CORO7, CORO7-PAM16, COTL1, COX10, COX11, COX14, COX15, COX16, COX17, COX18, COX19, COX20,
COX4I1, COX4I2, COX5A, COX5B, COX6A1, COX6B1, COX6C, COX7A2, COX7A2L, COX7B, COX7C, COX8A, COXFA4, COXFA4L2, COXFA4L3, CPA3, CPAMD8, CPAP, CPD, CPE, CPEB2, CPEB3, CPEB4, CPED1, CPLANE1,
CPLANE2, CPLX1, CPLX2, CPLX3, CPM, CPNE1, CPNE2, CPNE4, CPNE5, CPNE7, CPNE8, CPO, CPOX, CPPED1, CPS1, CPSF1, CPSF2, CPSF3, CPSF4, CPSF6, CPSF7, CPT1A, CPT2, CPTP, CPVL,
CPXM1, CR1, CR2, CRABP2, CRACD, CRACR2A, CRACR2B, CRADD, CRAMP1, CRAT, CRB1, CRB2, CRB3, CRBN, CRCP, CREB1, CREB3, CREB3L1, CREB3L2, CREB3L3, CREB3L4, CREB5, CREBBP, CREBL2, CREBRF,
CREBZF, CREG1, CRELD1, CRELD2, CREM, CRHR1, CRIM1, CRIP1, CRIP3, CRIPAK, CRIPT, CRISPLD1, CRK, CRKL, CRLF1, CRLF2, CRLF3, CRLS1, CRMP1, CRNKL1, CROT, CRPPA, CRTAM, CRTAP, CRTC1,
CRTC2, CRTC3, CRX, CRY1, CRY2, CRYBA2, CRYBB1, CRYBG1, CRYBG3, CRYGS, CRYL1, CRYM, CRYZ, CRYZL1, CS, CSAD, CSDC2, CSDE1, CSE1L, CSF2, CSF2RA, CSF2RB, CSF3, CSF3R, CSGALNACT1,
CSGALNACT2, CSH2, CSHL1, CSK, CSKMT, CSMD1, CSMD3, CSNK1A1, CSNK1D, CSNK1E, CSNK1G1, CSNK1G2, CSNK1G3, CSNK2A1, CSNK2A2, CSNK2B, CSPP1, CSRNP1, CSRNP2, CSRP1, CSRP2, CST3, CST6, CST9, CSTB,
CSTF1, CSTF2, CSTF2T, CSTF3, CSTPP1, CT62, CTBP1, CTBS, CTC1, CTCF, CTDNEP1, CTDP1, CTDSP1, CTDSP2, CTDSPL, CTDSPL2, CTF1, CTH, CTHRC1, CTIF, CTNNA1, CTNNA2, CTNNA3, CTNNAL1, CTNNB1,
CTNNBIP1, CTNNBL1, CTNND1, CTNND2, CTNS, CTPS1, CTPS2, CTR9, CTRB1, CTSA, CTSB, CTSC, CTSD, CTSH, CTSS, CTSW, CTSZ, CTTN, CTTNBP2, CTTNBP2NL, CTU1, CTU2, CTXN1, CTXN2, CTXN3,
CUBN, CUEDC1, CUEDC2, CUL1, CUL2, CUL3, CUL4A, CUL4B, CUL5, CUL7, CUL9, CUTA, CUTC, CUX1, CWC15, CWC22, CWC25, CWC27, CWF19L1, CWF19L2, CX3CR1, CXADR, CXCL10, CXCL12, CXCL16,
CXCL3, CXCR1, CXCR3, CXCR4, CXCR5, CXCR6, CXorf38, CXorf58, CXXC1, CXXC4, CXXC5, CYB561, CYB561A3, CYB561D1, CYB561D2, CYB5A, CYB5B, CYB5D1, CYB5D2, CYB5R1, CYB5R3, CYB5R4, CYB5R5, CYBA, CYBB,
CYBC1, CYC1, CYCS, CYFIP2, CYLD, CYP11A1, CYP19A1, CYP1A1, CYP1B1, CYP20A1, CYP26A1, CYP26B1, CYP26C1, CYP27A1, CYP2B6, CYP2E1, CYP2J2, CYP2R1, CYP2U1, CYP39A1, CYP3A7, CYP46A1, CYP4V2, CYP51A1, CYREN,
CYRIA, CYRIB, CYSLTR1, CYSRT1, CYSTM1, CYTH1, CYTH2, CYTH3, CYTH4, CYTIP, CZIB, D2HGDH, DAAM1, DAB1, DAB2, DAB2IP, DACH1, DACH2, DACT3, DAD1, DAGLA, DAGLB, DALRD3, DAND5, DAO,
DAP, DAP3, DAPK1, DAPK2, DAPK3, DAPP1, DARS1, DARS2, DAXX, DAZAP1, DAZAP2, DBF4, DBF4B, DBI, DBNDD1, DBNL, DBP, DBR1, DBT, DCAF1, DCAF11, DCAF12, DCAF13, DCAF15, DCAF16,
DCAF17, DCAF4, DCAF5, DCAF6, DCAF7, DCAF8, DCAKD, DCBLD1, DCBLD2, DCC, DCDC2, DCHS2, DCLK2, DCLK3, DCLRE1A, DCLRE1B, DCLRE1C, DCP1A, DCP1B, DCP2, DCPH1, DCSTAMP, DCTD, DCTN1, DCTN2,
DCTN3, DCTN4, DCTN5, DCTN6, DCTPP1, DCUN1D1, DCUN1D2, DCUN1D3, DCUN1D4, DCUN1D5, DCXR, DDA1, DDAH2, DDB1, DDB2, DDHD1, DDHD2, DDI2, DDIAS, DDIT3, DDIT4, DDN, DDO, DDOST, DDR1,
DDR2, DDRGK1, DDX1, DDX10, DDX11, DDX17, DDX18, DDX19A, DDX19B, DDX20, DDX21, DDX23, DDX24, DDX25, DDX27, DDX28, DDX31, DDX39A, DDX39B, DDX3X, DDX4, DDX41, DDX42, DDX46, DDX47,
DDX49, DDX5, DDX50, DDX51, DDX52, DDX54, DDX55, DDX56, DDX59, DDX6, DDX60, DDX60L, DEAF1, DECR1, DEDD, DEDD2, DEF6, DEF8, DEFB116, DEFB121, DEFB127, DEGS1, DEK, DELE1, DEMA1,
DENND10, DENND1A, DENND1B, DENND1C, DENND2A, DENND2B, DENND2C, DENND2D, DENND3, DENND4A, DENND4B, DENND4C, DENND5B, DENND6A, DENND6B, DENR, DEPDC1, DEPDC1B, DEPDC4, DEPDC5, DEPP1, DEPTOR, DERA, DERL1, DERL2,
DERL3, DERPC, DESI1, DESI2, DET1, DEXI, DFFA, DFFB, DGAT1, DGAT2, DGCR2, DGCR6L, DGCR8, DGKA, DGKD, DGKE, DGKG, DGKH, DGKI, DGKQ, DGKZ, DGLUCY, DGUOK, DHCR24, DHCR7,
DHDDS, DHDH, DHFR, DHFR2, DHODH, DHPS, DHRS1, DHRS11, DHRS12, DHRS13, DHRS3, DHRS4, DHRS4L2, DHRS7, DHRS7B, DHRS9, DHTKD1, DHX15, DHX16, DHX29, DHX30, DHX32, DHX33, DHX34, DHX35,
DHX36, DHX37, DHX38, DHX40, DHX57, DHX58, DHX8, DHX9, DIABLO, DIAPH1, DIAPH2, DIAPH3, DICER1, DIDO1, DIMT1, DIO1, DIO2, DIP2A, DIP2B, DIP2C, DIPK1A, DIPK2A, DIRAS2, DIS3, DIS3L,
DIS3L2, DISC1, DISP2, DISP3, DIXDC1, DKC1, DKFZp434P228, DKK1, DKKL1, DLAT, DLC1, DLD, DLEC1, DLEU1, DLG1, DLG2, DLG3, DLG4, DLG5, DLGAP1, DLGAP2, DLGAP4, DLGAP5, DLL1, DLL3,
DLL4, DLST, DLX1, DLX2, DLX3, DLX4, DLX6, DMAC1, DMAC2, DMAC2L, DMAP1, DMC1, DMD, DMGDH, DMKN, DMPK, DMRT2, DMRTA1, DMTF1, DMTN, DMWD, DMXL1, DMXL2, DNA2, DNAAF1,
DNAAF10, DNAAF11, DNAAF19, DNAAF2, DNAAF3, DNAAF4, DNAAF5, DNAAF6, DNAAF8, DNAAF9, DNAH1, DNAH10, DNAH11, DNAH12, DNAH14, DNAH17, DNAH2, DNAH5, DNAH6, DNAH7, DNAH8, DNAI1, DNAI3, DNAI4, DNAI7,
DNAJA1, DNAJA2, DNAJA3, DNAJA4, DNAJB1, DNAJB11, DNAJB12, DNAJB13, DNAJB14, DNAJB2, DNAJB4, DNAJB5, DNAJB6, DNAJB9, DNAJC1, DNAJC10, DNAJC11, DNAJC12, DNAJC13, DNAJC14, DNAJC16, DNAJC17, DNAJC18, DNAJC19, DNAJC2,
DNAJC24, DNAJC25, DNAJC25-GNG10, DNAJC27, DNAJC28, DNAJC3, DNAJC30, DNAJC4, DNAJC5, DNAJC7, DNAJC8, DNAL1, DNAL4, DNASE1, DNASE1L1, DNASE1L3, DNASE2, DNER, DNLZ, DNM1, DNM1L, DNM2, DNM3, DNMBP, DNMT1,
DNMT3A, DNMT3B, DNPEP, DNPH1, DNTTIP1, DNTTIP2, DOC2A, DOCK10, DOCK11, DOCK2, DOCK3, DOCK4, DOCK5, DOCK6, DOCK7, DOCK8, DOCK9, DOHH, DOK1, DOK2, DOK3, DOLK, DOLPP1, DONSON, DOP1A,
DOP1B, DORIP1, DOT1L, DPAGT1, DPCD, DPEP1, DPF1, DPF2, DPF3, DPH1, DPH2, DPH3, DPH5, DPH6, DPH7, DPM1, DPM2, DPM3, DPP10, DPP3, DPP4, DPP6, DPP7, DPP8, DPP9,
DPY19L1, DPY19L3, DPY19L4, DPY30, DPYD, DPYSL2, DPYSL3, DPYSL4, DPYSL5, DQX1, DR1, DRAM1, DRAM2, DRAP1, DRC10, DRC11L, DRC12, DRC2, DRC3, DRC4, DRC7, DRC8, DRC9, DRD1, DRG1,
DRG2, DROSHA, DSCAML1, DSCC1, DSE, DSEL, DSG2, DSN1, DSP, DST, DSTN, DSTYK, DTD1, DTD2, DTHD1, DTL, DTNA, DTNB, DTNBP1, DTWD1, DTWD2, DTX1, DTX3, DTX3L, DTX4,
DTYMK, DUS1L, DUS2, DUS3L, DUS4L, DUSP1, DUSP10, DUSP11, DUSP12, DUSP13B, DUSP14, DUSP16, DUSP18, DUSP19, DUSP2, DUSP22, DUSP23, DUSP28, DUSP3, DUSP4, DUSP5, DUSP6, DUSP7, DUSP8, DUT,
DVL1, DVL2, DVL3, DXO, DYDC1, DYDC2, DYM, DYNC1H1, DYNC1I1, DYNC1I2, DYNC1LI1, DYNC1LI2, DYNC2H1, DYNC2I1, DYNC2I2, DYNC2LI1, DYNLL1, DYNLL2, DYNLRB1, DYNLRB2, DYNLT1, DYNLT2, DYNLT2B, DYNLT3, DYRK1A,
DYRK1B, DYRK2, DYRK3, DYRK4, DYSF, DZANK1, DZIP3, E2F1, E2F2, E2F3, E2F4, E2F5, E2F6, E2F7, E2F8, E4F1, EAF1, EAF2, EAPP, EARS2, EBAG9, EBF1, EBI3, EBNA1BP2, EBPL,
ECD, ECE1, ECE2, ECH1, ECHDC1, ECHDC2, ECHDC3, ECHS1, ECI1, ECI2, ECPAS, ECSIT, ECT2, EDA, EDA2R, EDAR, EDARADD, EDC3, EDC4, EDDM3B, EDEM1, EDEM2, EDEM3, EDF1, EDIL3,
EDN1, EDRF1, EEA1, EED, EEF1A1, EEF1AKMT1, EEF1AKMT2, EEF1AKMT3, EEF1AKMT4, EEF1AKMT4-ECE2, EEF1B2, EEF1D, EEF1E1, EEF1E1-BLOC1S5, EEF1G, EEF2, EEF2K, EEF2KMT, EEFSEC, EEIG1, EEIG2, EEPD1, EFCAB11, EFCAB12, EFCAB14,
EFCAB5, EFCAB6, EFCAB7, EFEMP2, EFHB, EFHC1, EFHC2, EFHD1, EFHD2, EFL1, EFNA1, EFNA3, EFNA4, EFNA5, EFNB1, EFNB2, EFR3A, EFR3B, EFTUD2, EGFLAM, EGLN1, EGLN2, EGLN3, EGR1, EGR2

Transcription factor: IRF4 (interferon regulatory factor 4)
